GO term: alpha-N-acetylneuraminate alpha-2,8-sialyltransferase activity
Species: Gallus gallus
Database: Gene Ontology annotations
Description: Catalysis of the reaction: CMP-N-acetylneuraminate + alpha-N-acetylneuraminyl-(2->3)-beta-D-galactosyl-R = CMP + alpha-N-acetylneuraminyl-(2->8)-alpha-N-acetylneuraminyl-(2->3)-beta-D-galactosyl-R.
Identifier: GO:0003828
Synonyms: alpha-N-acetylneuraminide alpha-2,8-sialyltransferase activity
Parent terms: is a sialyltransferase activity
Aspect: molecular function
Evidence codes: IBA biological aspect of ancestor; IEA electronic annotation

Genes annotated directly (4):
- ST8SIA1 (ST8 alpha-N-acetyl-neuraminide alpha-2,8-sialyltransferase 1): enables, IEA; IBA
- ST8SIA3 (ST8 alpha-N-acetyl-neuraminide alpha-2,8-sialyltransferase 3): enables, IBA
- ST8SIA3L (ST8 alpha-N-acetyl-neuraminide alpha-2,8-sialyltransferase 3 like): enables, IBA
- ST8SIA6 (ST8 alpha-N-acetyl-neuraminide alpha-2,8-sialyltransferase 6): enables, IBA
